Set: Pilus
Species: Homo sapiens
Database: Harmonizome dataset COMPARTMENTS Text-mining Protein Localization Evidence Scores 2025
Description: A proteinaceous hair-like appendage on the surface of bacteria ranging from 2-8 nm in diameter. (Gene Ontology, GO_0009289)
Link: http://amigo.geneontology.org/amigo/term/GO:0009289
Set type: cellular component
Association: protein-cellular component associations from automated text-mining of biomedical literature
Measurement: association by text-mining

Genes (1000):
STX2, TJAP1, ST8SIA2, CPB2, CA4, TLR2, IREB2, STX1A, TLR4, ERV3-1, UPK1A, ERVFRD-1, PCDH8, CEACAM6, ERVW-1, EMD, SPI1, IL6, SERPINF2, CXCL8, FN1, IL1B, RNF112, TNF, RAD51,
WDR7, TLR5, STRADB, MSRB2, HSPD1, IL10, FBF1, PLG, LTF, FLII, SCT, CHAMP1, ANGPTL6, IFNG, GUCY2D, NR3C2, BRCA1, TBC1D24, SERPINB6, UBAC1, PAPOLG, TP53, CD4, STH, PAX8,
GALE, EGFL7, MDH2, BRCA2, CFB, SERPINE1, CD248, SH2D3C, GAD1, OVGP1, MYD88, CLPB, S100A8, IL1A, NGF, THBD, HTRA1, MYOM2, DMBT1, GP2, LOC102724560, SERPINH1, TLR1, PLAT, CD46,
COMP, STATH, CD209, SNCA, APP, ADCY10, IL4, NOD2, C3, CDK2AP1, RNASE3, MMAA, CEACAM5, CCL20, ACO1, PLGLB1, CD8A, PRG2, PXDNL, CCL2, CLPX, VWF, CCDC85B, AFG2A, CHD7,
MUC2, FUT1, NANP, PPP3CB, TLR9, CEACAM1, GAPDH, ESPL1, UMOD, TBL1X, NOD1, STC1, BCS1L, ANKS1B, CD55, GOLPH3, VTN, DEFB4A, IL22, CEACAM21, TGFB1, AIF1, GFAP, CLPP, NPHS1,
HSPE1, PIGR, UPK3A, FAM20C, NCOR2, OLIG2, IL18, LCN1, IL2, OCLN, DNAH8, SRC, ICAM1, TFPI, MUC4, LY96, AKT1, NFKB1, GRPEL1, CSF2, BDNF, CASP1, CSF1R, PTAFR, TSNAX,
DEFB103A, RBFOX3, APOE, FZR1, HRC, INS, EGF, PRNP, VDAC1, SERPINF1, PPP3CA, SAA2, ACHE, WNT2, REG3G, F3, PIK3CA, C5AR1, CXCL1, CFTR, CALB2, CTNNB1, TJP1, SHF, OXA1L,
MUC1, VIM, FUT2, SCARA3, PTPN13, AGL, LCN2, NLRC4, GLI3, DEFB1, PVALB, EQTN, SEC11A, ATP2B3, ITGAM, NOP53, GNPTAB, FOS, CCL5, CYP27A1, PIK3CG, PDZK1IP1, EEF1A2, PIK3CB, REG3A,
FOXP3, CLSTN1, DHRS2, PPT1, VIPR1, CD44, IFNB1, PTEN, PTGS2, TLR3, CXCL10, TLR6, IAPP, IL13, ZNF160, CCKAR, SEC11C, IL5, CTRB1, BAG6, GALK1, ITGB2, MMP9, SELE, HAMP,
MUC5B, ASZ1, IL24, CTRB2, ICAM3, PURA, CLEC7A, CPA6, MUC5AC, EFS, MPO, KNG1, SCAF1, EFEMP1, NGFR, CASP3, NES, CPB1, C4B, STAT3, ALDH7A1, CD86, SET, DEFB4B, ITGAX,
SST, TNFSF11, SCGB1A1, GLMN, CTTNBP2, WT1, PF4, CXCR4, MUC13, TRIM31, CCL3, ATP7A, PAX2, JUN, PTPRC, ERVMER34-1, SAMM50, EGFR, CD48, MOBP, YME1L1, TIRAP, DLC1, C4A, ARHGEF6,
CHIA, CXCL2, UPK1B, ESR1, MARK3, SERPINB2, IMPA1, SETSIP, RGPD5, FFAR2, GIMAP5, TTF2, CD80, MAPK3, OPRPN, CLDN1, LAP3, HTN3, POU3F1, ANKRD54, MAPT, MYC, R3HCC1L, CLDN7, CSF3,
EPHA3, TM2D2, SRR, MTR, S100A12, ELANE, ITK, TM2D3, PAQR7, FES, F7, IFNA1, CHIT1, TAPBP, HSP90B1, EPRS1, CWC15, ARR3, GMDS, UGDH, BRSK1, ATP12A, SELENOP, KRT13, SERPING1,
SFTPA1, ERLN, ACR, UPK2, MMP8, CDC42, MPLKIP, MTOR, BSG, ITIH4, MBL2, MAPK1IP1L, LAMP1, ATP4A, CFP, F5, FAM110A, SFTPA2, KLK11, PROCR, VCAM1, HYI, CD40, AMY1B, RNASE12,
UBL3, ARSD, GP5, CYCS, DCX, NOC2L, RNASE7, TLR7, SLC11A1, NECTIN1, TBP, CALB1, BRAF, TMEM11, PRB2, ANPEP, OPRD1, ERBB2, PGR, KRT7, GLB1, EZR, JPH2, LPP, LGR5,
LSR, IGF1, TFCP2, SUCO, TCF7L2, F8, PLAU, ACE, AHR, ATM, MXI1, LOX, SPINK1, BCL2, CCL4, PIK3C3, LOC124905743, FCGR3B, F9, CXCL12, LTB, ARRB2, CP, CD68, TFRC,
AMY2A, AMH, MUC20, LYPD8, AMY2B, NFKBIA, ELF3, POMC, CDH17, GCAT, MUC7, PDGFRA, CD36, CD274, CLDN3, IRF3, PSMD5, RELN, HNF1A, SCAI, CTSA, CKAP2, SYP, CDKN2A, SECISBP2,
CCNE1, EPCAM, FAM3B, RRAGB, ADRB2, ACP7, RHOA, ACSS2, CD1C, FFAR3, RPAP3, GUCA2A, SERPINA1, RIGI, CX3CR1, SDHA, C4BPA, GCG, LNPEP, CTSB, PSEN1, EPYC, EMX1, CREB1, TSPO,
ARSH, BCHE, AMHR2, MUC16, FABP7, TYRP1, PGLYRP1, IL1R1, ITGAE, EOMES, DNAH12, MRC1, TREM2, PARP1, FOXJ1, TIMP1, S100B, BLNK, ATIC, ADAMTS13, SCARB1, GUSB, ACER3, MYH14, GH2,
CD83, TFF3, RAD51C, FGF7, CCR6, DDX53, PECAM1, RIPK2, CTSH, PNPT1, PRTN3, CYP19A1, IL33, CYTH1, MMP1, CLDN2, TAC1, CUTA, LTA, FGF9, SLPI, LBP, ZNF79, NTRK1, CTSD,
RAB40AL, ANOS1, USP1, TH, PXDN, WFDC2, CSF1, NPY, NF1, ANXA4, ARID1A, MMP2, THY1, TRAF6, FUT3, KRT8, TNFRSF11B, CD19, FTSJ3, SCARB2, KRTAP12-1, HSPA4, LRRC25, VAPB, RAD51D,
NOG, CASP8, MSLN, FGF8, SHMT2, PACC1, FCGRT, EEF2, MRS2, CXXC1, SLC1A3, GUCA2B, GIN1, GPLD1, MMP3, TXN2, GATC, TAF1C, MOG, GAST, F11R, GSK3B, CD151, CA1, IRGM,
OXT, CASS4, SOX2, CUTC, NCAM1, PLOD2, FGF10, SELL, FGF18, IDO1, CXCR1, FTSJ1, CCRL2, AP5B1, CNTNAP1, HSPB6, CTSG, SCARF1, TGM3, CRYZ, MATK, KIT, CST8, PRKACB, KRT4,
CDH5, CCR7, RBL1, OPRM1, MS4A1, ATG16L1, C1S, OLIG1, HCAR2, TLR8, PRKACG, PAEP, FCGR2A, DNAH3, HSP90AB1, CTRL, CLDN5, B4GALNT2, ITGB1, CCR2, KRT20, SYNGAP1, TRPT1, CDAN1, PNKD,
DIPK2A, PLPPR4, HPX, BPI, PADI3, TBR1, YBEY, CHI3L1, HSP90AA1, NLRP6, MUC6, FGF17, FGF4, SLC25A3, DEFA6, ALDH1A1, NANOS2, BPNT1, JCHAIN, FGF22, PPARG, VCL, CD2, ENO1, ESR2,
STAT1, PYY, CTLA4, JMJD6, CRIP3, FGF20, SELPLG, PGA5, LINS1, FGF16, FGF5, LMLN, CA2, FGF6, SPINK5, LEP, PGA3, TJP2, CCR5, PPEF1, TALDO1, CD276, FGF3, CXCL14, VCAN,
EIPR1, PLEKHF1, RSPO1, AIM2, TFF2, GP1BA, TARDBP, PIGC, AMT, PGA4, PROM1, PKN2, WNT3A, VARS1, SHH, FCGR2B, C5, SLC18A3, CIAO3, DPP4, RASD2, ANXA5, XYLB, HLA-DRB1, PPP1R8,
A2M, VWA2, B2M, MAG, SOCS3, OGA, SYNJ2BP, CD40LG, OPCML, GPX3, CRH, MNAT1, LHX9, HMSD, HMGB1, CPNE1, PI3, CAV1, TCHH, SCTR, CFH, SLC32A1, RRAGA, ISL1, CCND1,
CALM3, FGA, GPX2, CXCL9, IRF7, MASP1, ZNF395, GUCY2C, CX3CL1, GUK1, TCF15, SDCBP, CNTN2, LEF1, NAIP, HDAC9, COPG1, IRAK3, PRADC1, CCL11, SBDS, IL17F, CPAMD8, SOD1, BPIFA1,
TECRL, NPRL3, CALML3, ICE1, HIF1A, SLC25A18, FCGR1A, TREM1, LAMP2, TSFM, PIGA, HABP2, FGB, CALML6, CALML4, GATA3, CALML5, CPEB1, SELENBP1, CASP9, ACE2, LIN9, GPX7, GPX6, SDSL,
GPX8, PPP1R14A, MMP7, CXCL3, RAD51B, TAF1A, ESX1, SOS1, IL17RA, SLC12A2, CSTA, FPR2, TGFA, GPT, CLDN4, GPX5, PTPN11, PVR, PLP1, DLGAP4, HTR1A, USP45, STS, CYP2A7, ABR,
SDHB, CXCL5, MSRA, PTPRN, TMPRSS15, KITLG, PALB2, TNFRSF1A, P4HB, GDNF, DENND2B, KRT10, TERT, JAK1, SETD1A, PAX6, DNTT, CYBB, NEB, RIPK1, MTHFR, BACE1, SERPINC1, NUCB1, VWA1,
PTK2, GPR135, REL, DFFA, DYNC1I2, DEFA5, ICE2, TCTA, ARRB1, GHRL, PIGB, ENG, CYP2A13, IL9, CTTN, ASPA, TAF1B, FASLG, BRSK2, AGER, HMOX1, LHB, WASL, SERPINB3, GALP,
GSDMD, GLDN, BAX, IRAK1, IGF2, MAPK8, PON1, PDE6B, PGK2, CD200, NTRK2, CXCL11, UBE2Z, IRF1, RAB5A, REXO2, ETFA, TLR10, TSEN34, CTSC, FGF13, LLGL1, POLI, ISL2, CXCR2,
KRT5, CCL19, TRIM26, UQCRFS1, H2BC21, HCLS1, NLRP1, SIGLEC5, CLU, DHX9, F2R, AZU1, NEUROD1, IDO2, SALL2, STOML3, LIPI, IL15, GRIN2B, PDPN, SCIN, RBMS2, RAG2, SDC1, PDYN,
TBX21, MMP10, MTFMT, DICER1, PPCS, ACTA1, MOK, SLC9A3, FURIN, GNRH1, H2AX, SFTPD, CD1B, PLAUR, CXXC5, DHFR, PFKM, CCL21, MED20, BCL2L11, RABIF, PYCARD, ARX, SLC6A4, P2RX7,
MLH1, SYK, CLDN14, NAXD, CXCR3, STX1B, PLA2G2A, RELA, EDNRA, BCL10, RTN4R, CLDN8, SLC17A6, ADAM17, NFS1, SP3, CRK, CD47, VKORC1, ESPN, TOLLIP, PYDC1, SLC25A1, RD3, HBG1,
PADI2, ANK2, MPG, WNK1, GFM1, RAG1, COPB1, ITGB5, CASP4, NR1I2, GZMB, CDKN3, EMX2, L1CAM, EGR1, CLEC4E, PCP4, DBH, SPEG, KIAA0753, DNASE1, MYRF, UPK3B, TYR, LALBA,
GBA1, CD59, FCN1, LY75-CD302, FOXG1, GALM, C1R, SERPINA5, MMADHC, TLN1, MTM1, NTF4, FZD10, CTSS, FYCO1, ITGAL, SIGIRR, MPEG1, SRI, LGR6, PMCH, KRT17, SNAI1, TOB1, CXCL13,
CA9, PTX3, SLC25A6, ZG16, TINAGL1, CARD9, PLA2G10, ST14, ASCL1, CR1, ENTPD1, RAB3IL1, KDR, IL11, ATP5IF1, PLPPR3, ALPK1, PAPSS2, PSEN2, CD69, ISCU, CA12, NOTCH1, RELB, IFIH1
